Organism: Danio rerio
Source: ZFIN single-gene phenotypes, by affected structure or process
Aspect: biological process

Genes whose perturbation gives this phenotype (3):
- dio2 (iodothyronine deiodinase 2): (disrupted) dio2<lv2/lv2> ZDB-PUB-160902-11; (disrupted) dio2<lv1/lv1> ZDB-PUB-160902-11
- lhcgr (luteinizing hormone/choriogonadotropin receptor): (decreased occurrence) lhcgr<umo4/umo4> ZDB-PUB-191006-2
- pgrmc2 (progesterone receptor membrane component 2): (decreased frequency) pgrmc2<ecu10/ecu10> ZDB-PUB-190714-8

Phenotype: egg-laying behavior
A reproductive behavior that results in the deposition of eggs (either fertilized or not) upon a surface or into a medium such as water.
Identifier: GO:0018991
Synonyms: oviposition
Parent terms: is a reproductive behavior
